# measurement

Organism: Homo sapiens
Source: Harmonizome dataset GeneRIF Biological Term Annotations
Set type: biological term
Association: gene-biological term associations from literature-supported statements describing functions of genes
Measurement: association by literature curation

A measurement is an information entity that is a recording of the output of a measurement such as produced by an instrument. (Experimental Factor Ontology, EFO_0001444)

Genes (199):
DPP4, VKORC1, GPT, MAGEA3, MBP, PROS1, F3, MKI67, PGF, ACADM, HAMP, TNFSF12, NGF, DKK1, ITGA2, MUC16, IL21, CD44, CCL2, AHCY, INHBA, TP53, ICAM1, HBA2, GP6,
MAOA, DLL1, ALOX5, JAK2, ALPL, IL33, APOC3, VSNL1, ADIPOQ, CA9, LPAR6, PAPPA, FN1, NOTCH1, APCS, HSPA4, CD200, CHRNA4, PLAU, LPL, MTHFR, POU4F1, NEWENTRY, CD163, TNNI3,
GNLY, ACE, TREM1, IL1B, MSLN, GPT2, ESR2, CD59, MUC1, ITGB1, MAPT, HRH1, ERCC1, IGF1, TYR, ENO2, CFTR, ENPP3, ANGPT1, KISS1, FCGR3A, CHI3L1, ALB, CP, NPPB,
TNFSF10, S100A8, IL6, RNH1, KRAS, GFI1, BMP7, TNF, EPO, APOA1, CD14, MMP1, CST3, EGR1, IDH1, CTSS, S100P, HLA-G, LGALS3, CCL23, HSPB1, GLUL, TYMS, F2, EPHX2,
ADA, CELA1, KLK3, IL7R, ENPP2, AFP, MIA, ESR1, TERC, LEP, LPCAT1, EGFR, CR1, AQP2, IL17RB, ADD2, S100A1, APOB, CD200R1, DAPK1, ST2, CXCL13, MMP9, IL2, HBA1,
AMH, BRAF, RNU2-1, FOXP3, CXCL10, MDM2, VEGFA, PAX5, GCK, SLC4A1, TPMT, SLC6A4, IFNL3, FABP3, HLA-DQB1, MPO, LCN2, VWF, IL17A, GNAS, TNFRSF11B, MED25, TG, TNNT2, CD34,
CD63, HPCAL1, IL21R, SDCCAG8, FGFR3, ANGPT2, APP, SLC6A3, LBP, F8, H2AX, TIMP1, WFDC2, NAT2, CCL19, CDKN2A, TNFRSF9, S100A9, PKM, TNFRSF8, RP2, PTEN, RBP4, PMEL, MLANA,
CHGA, BSG, ERBB2, CTLA4, HPX, CALCA, MMP3, C4B, OPRM1, ITGA5, REN, LGALS13, RNASE3, CRP, TTR, TFF3, EIF2B4, CYP3A4, PCA3, CSF1, S100B, FLT1, DLL4, LMO2
